Relations of Homo sapiens PARL in curated interaction databases, through Pathway Commons

PARL interacts with ACAD9 (IntAct/BioGRID) [PMID 31617661]; ACADSB (IntAct/BioGRID) [PMID 31617661]; ACOT1 (IntAct/BioGRID) [PMID 31617661]; ADCK2 (IntAct/BioGRID) [PMID 31617661]; AFG3L2 (IntAct/BioGRID) [PMID 31617661]; AIFM1 (IntAct/BioGRID) [PMID 31617661, 34079125]; AK2 (IntAct/BioGRID) [PMID 31617661]; APOO (IntAct/BioGRID) [PMID 31617661, 32877691]; APOOL (IntAct/BioGRID) [PMID 31617661]; ARMC10 (IntAct/BioGRID) [PMID 31617661]; ATAD3A (IntAct/BioGRID) [PMID 31617661]; ATAD3B (IntAct/BioGRID) [PMID 31617661]; ATP5ME (IntAct/BioGRID) [PMID 31617661]; ATP5PB (IntAct/BioGRID) [PMID 31617661]; ATPAF1 (IntAct/BioGRID) [PMID 31617661]; BSG (IntAct/BioGRID) [PMID 26186194, 28514442, 33961781]; C5AR1 (BioGRID) [PMID 33961781]; CA10 (IntAct/BioGRID) [PMID 26186194, 28514442]; CBR1 (IntAct/BioGRID) [PMID 31617661]; CCDC92 (BioGRID) [PMID 33961781]; CD79B (BioGRID) [PMID 33961781]; CD80 (BioGRID) [PMID 33961781]; CHCHD3 (IntAct/BioGRID) [PMID 31617661]; CHCHD6 (IntAct/BioGRID) [PMID 31617661]; CHST10 (IntAct/BioGRID) [PMID 26186194, 28514442, 33961781].
PARL interacts with CKMT1A (IntAct/BioGRID) [PMID 31617661]; CKMT1B (IntAct/BioGRID) [PMID 31617661]; CLEC12B (BioGRID) [PMID 33961781]; CLPB (IntAct/BioGRID) [PMID 31617661]; CLPP (BioGRID) [PMID 32628020]; CLTA (IntAct/BioGRID) [PMID 31617661]; CMC1 (IntAct/BioGRID) [PMID 31617661]; COA7 (IntAct/BioGRID) [PMID 31617661]; COX15 (IntAct/BioGRID) [PMID 31617661, 32877691]; COX19 (IntAct/BioGRID) [PMID 31617661]; COX4I1 (IntAct/BioGRID) [PMID 31617661, 34079125]; COX5A (IntAct/BioGRID) [PMID 31617661]; COX5B (IntAct/BioGRID) [PMID 31617661]; COX6B1 (IntAct/BioGRID) [PMID 31617661]; COX6C (IntAct/BioGRID) [PMID 31617661]; CPOX (IntAct/BioGRID) [PMID 31617661]; CPQ (BioGRID) [PMID 33961781]; CST1 (BioGRID) [PMID 36369321]; CYC1 (IntAct/BioGRID) [PMID 31617661]; CYCS (IntAct/BioGRID) [PMID 31617661]; DNAJC30 (BioGRID) [PMID 33957083]; ECHS1 (IntAct/BioGRID) [PMID 31617661]; ECSIT (IntAct/BioGRID) [PMID 31617661]; EEF2KMT (IntAct/BioGRID) [PMID 26186194, 28514442, 33961781]; EGLN3 (BioGRID) [PMID 26972000].
PARL interacts with ENAH (IntAct/BioGRID) [PMID 26186194, 28514442, 33961781]; ENDOG (IntAct/BioGRID) [PMID 31617661]; ERAL1 (IntAct/BioGRID) [PMID 31617661]; ERGIC3 (IntAct/BioGRID) [PMID 26186194, 28514442, 33961781]; EXOG (IntAct/BioGRID) [PMID 31617661]; FAM131B (BioGRID) [PMID 33961781]; FAM136A (IntAct/BioGRID) [PMID 31617661]; FAM162A (IntAct/BioGRID) [PMID 31617661]; FASTKD2 (IntAct/BioGRID) [PMID 31617661]; FFAR1 (BioGRID) [PMID 33961781]; GAA (BioGRID) [PMID 33961781]; GFM1 (IntAct/BioGRID) [PMID 31617661]; GLMP (IntAct/BioGRID) [PMID 28514442, 33961781]; GLS (IntAct/BioGRID) [PMID 31617661]; GPD2 (IntAct/BioGRID) [PMID 31617661]; GPR12 (BioGRID) [PMID 33961781]; GPR182 (BioGRID) [PMID 33961781]; GRPEL1 (IntAct/BioGRID) [PMID 31617661]; GUF1 (IntAct/BioGRID) [PMID 31617661]; H2AC21 (IntAct/BioGRID) [PMID 26186194, 28514442]; HARS2 (IntAct/BioGRID) [PMID 31617661]; HAX1 (IntAct/BioGRID) [PMID 31617661]; HCCS (IntAct/BioGRID) [PMID 31617661]; HINT2 (IntAct/BioGRID) [PMID 31617661]; HSCB (IntAct/BioGRID) [PMID 28380382].
PARL interacts with HSPE1 (IntAct/BioGRID) [PMID 31617661]; IARS2 (IntAct/BioGRID) [PMID 31617661]; IBA57 (IntAct/BioGRID) [PMID 31617661]; IMMP1L (IntAct/BioGRID) [PMID 31617661]; IMMP2L (IntAct/BioGRID) [PMID 31617661]; IMMT (BioGRID) [PMID 31617661]; ITGB8 (BioGRID) [PMID 33961781]; KIR2DS5 (BioGRID) [PMID 33961781]; LACTB (IntAct/BioGRID) [PMID 31617661]; LETM1 (IntAct/BioGRID) [PMID 31617661]; LRPPRC (IntAct/BioGRID) [PMID 31617661]; MDH2 (IntAct/BioGRID) [PMID 31617661]; MICU1 (IntAct/BioGRID) [PMID 31617661]; MICU2 (IntAct/BioGRID) [PMID 31617661]; MIX23 (IntAct/BioGRID) [PMID 31617661]; MMAB (IntAct/BioGRID) [PMID 31617661]; MPC2 (IntAct/BioGRID) [PMID 31617661]; MRM3 (IntAct/BioGRID) [PMID 31617661]; MRPL21 (IntAct/BioGRID) [PMID 31617661]; MRPL46 (IntAct/BioGRID) [PMID 31617661]; MRPS11 (IntAct/BioGRID) [PMID 31617661]; MRPS24 (IntAct/BioGRID) [PMID 31617661]; MRPS26 (IntAct/BioGRID) [PMID 31617661]; MRPS31 (IntAct/BioGRID) [PMID 31617661]; MRPS35 (IntAct/BioGRID) [PMID 31617661].
PARL interacts with MRPS7 (IntAct/BioGRID) [PMID 31617661]; MT-ND4 (IntAct/BioGRID) [PMID 31617661]; MT-ND5 (IntAct/BioGRID) [PMID 31617661]; MTNAP1 (IntAct/BioGRID) [PMID 31617661]; MTPAP (IntAct/BioGRID) [PMID 31617661]; MTX2 (IntAct/BioGRID) [PMID 31617661]; NDUFA12 (IntAct/BioGRID) [PMID 31617661]; NDUFA13 (IntAct/BioGRID) [PMID 31617661]; NDUFA2 (IntAct/BioGRID) [PMID 31617661]; NDUFA5 (IntAct/BioGRID) [PMID 31617661]; NDUFA8 (IntAct/BioGRID) [PMID 31617661]; NDUFAF1 (IntAct/BioGRID) [PMID 31617661]; NDUFAF2 (IntAct/BioGRID) [PMID 31617661]; NDUFAF3 (IntAct/BioGRID) [PMID 31617661]; NDUFAF4 (IntAct/BioGRID) [PMID 31617661]; NDUFB10 (IntAct/BioGRID) [PMID 31617661]; NDUFB11 (IntAct/BioGRID) [PMID 31617661]; NDUFB3 (IntAct/BioGRID) [PMID 31617661]; NDUFB5 (IntAct/BioGRID) [PMID 31617661]; NDUFB8 (IntAct/BioGRID) [PMID 31617661]; NDUFB9 (IntAct/BioGRID) [PMID 31617661]; NDUFS1 (IntAct/BioGRID) [PMID 31617661]; NDUFS2 (IntAct/BioGRID) [PMID 31617661]; NDUFS3 (IntAct/BioGRID) [PMID 31617661]; NDUFS4 (IntAct/BioGRID) [PMID 31617661].
PARL interacts with NDUFS5 (IntAct/BioGRID) [PMID 31617661]; NDUFS6 (IntAct/BioGRID) [PMID 31617661]; NDUFS7 (IntAct/BioGRID) [PMID 31617661]; NDUFS8 (IntAct/BioGRID) [PMID 31617661]; NDUFV1 (IntAct/BioGRID) [PMID 31617661]; NDUFV2 (IntAct/BioGRID) [PMID 31617661]; NDUFV3 (IntAct/BioGRID) [PMID 31617661]; NFS1 (IntAct/BioGRID) [PMID 31617661]; NME4 (IntAct/BioGRID) [PMID 31617661]; OCIAD1 (IntAct/BioGRID) [PMID 31617661]; OCIAD2 (IntAct/BioGRID) [PMID 31617661]; OMA1 (IntAct/BioGRID) [PMID 31617661]; OPA1 (IntAct/BioGRID) [PMID 31617661]; OPA3 (IntAct/BioGRID) [PMID 31617661]; OXA1L (IntAct/BioGRID) [PMID 31617661]; PAM16 (IntAct/BioGRID) [PMID 31617661]; PDIA3 (IntAct/BioGRID) [PMID 31617661]; PDPR (IntAct/BioGRID) [PMID 31617661]; PHB1 (BioGRID) [PMID 31177901]; PHB2 (BioGRID) [PMID 31177901]; PHYHIP (BioGRID) [PMID 33961781]; PINK1 (BioGRID) [PMID 21355049]; PLEKHA4 (BioGRID) [PMID 31091453]; PLGRKT (IntAct/BioGRID) [PMID 31617661]; PNPT1 (IntAct/BioGRID) [PMID 31617661].
PARL interacts with POLDIP2 (IntAct/BioGRID) [PMID 31617661]; PPIF (IntAct/BioGRID) [PMID 31617661]; PREPL (IntAct/BioGRID) [PMID 31617661]; PTCD3 (IntAct/BioGRID) [PMID 31617661]; PTPMT1 (IntAct/BioGRID) [PMID 31617661]; PYCR1 (IntAct/BioGRID) [PMID 31617661]; PYCR2 (IntAct/BioGRID) [PMID 31617661]; RAC1 (IntAct/BioGRID) [PMID 31617661]; RAMP3 (BioGRID) [PMID 33961781]; RAP1A (IntAct/BioGRID) [PMID 31617661]; RBFOX2 (IntAct/BioGRID) [PMID 26186194, 28514442, 33961781]; RMDN1 (IntAct/BioGRID) [PMID 31617661]; RNF4 (BioGRID) [PMID 29180619]; RNH1 (IntAct/BioGRID) [PMID 31617661]; SAMM50 (IntAct/BioGRID) [PMID 31617661]; SCO1 (IntAct/BioGRID) [PMID 31617661]; SCO2 (IntAct/BioGRID) [PMID 31617661]; SDHA (IntAct/BioGRID) [PMID 31617661]; SFXN1 (BioGRID) [PMID 34079125]; SFXN3 (IntAct/BioGRID) [PMID 31617661]; SHMT2 (IntAct/BioGRID) [PMID 31617661]; SLC22A4 (BioGRID) [PMID 33961781]; SLC25A12 (IntAct/BioGRID) [PMID 31617661]; SLC25A13 (IntAct/BioGRID) [PMID 31617661]; SLC25A24 (IntAct/BioGRID) [PMID 31617661].
PARL interacts with SLC25A25 (IntAct/BioGRID) [PMID 31617661]; SLC25A51 (BioGRID) [PMID 32877691]; SLC2A1 (BioGRID) [PMID 33961781]; SLC2A12 (BioGRID) [PMID 33961781]; SLC30A9 (IntAct/BioGRID) [PMID 31617661]; SLC7A1 (IntAct/BioGRID) [PMID 28514442, 33961781]; SLIRP (IntAct/BioGRID) [PMID 31617661]; SMIM12 (IntAct/BioGRID) [PMID 31617661]; SOX2 (BioGRID) [PMID 34732716]; SUPV3L1 (IntAct/BioGRID) [PMID 31617661]; SYP (BioGRID) [PMID 33961781]; TACO1 (IntAct/BioGRID) [PMID 31617661]; TACR3 (BioGRID) [PMID 33961781]; TFAM (IntAct/BioGRID) [PMID 31617661]; THEM4 (IntAct/BioGRID) [PMID 31617661]; TIMM10 (IntAct/BioGRID) [PMID 31617661]; TIMM13 (IntAct/BioGRID) [PMID 31617661]; TIMM17B (IntAct/BioGRID) [PMID 31617661]; TIMM29 (IntAct/BioGRID) [PMID 31617661]; TIMM44 (IntAct/BioGRID) [PMID 31617661]; TIMM50 (IntAct/BioGRID) [PMID 31617661]; TIMM8A (IntAct/BioGRID) [PMID 31617661]; TIMM8B (IntAct/BioGRID) [PMID 31617661]; TIMM9 (IntAct/BioGRID) [PMID 31617661]; TIMMDC1 (IntAct/BioGRID) [PMID 31617661].
PARL interacts with TMEM126A (IntAct/BioGRID) [PMID 31617661]; TMEM126B (IntAct/BioGRID) [PMID 31617661]; TMEM242 (IntAct/BioGRID) [PMID 31617661]; TMEM65 (IntAct/BioGRID) [PMID 31617661]; TOMM70 (IntAct/BioGRID) [PMID 31617661]; TRIAP1 (IntAct/BioGRID) [PMID 31617661]; TRMT10C (IntAct/BioGRID) [PMID 31617661]; TTC19 (IntAct/BioGRID) [PMID 31617661]; UBR1 (IntAct/BioGRID) [PMID 31617661]; UBR2 (IntAct/BioGRID) [PMID 31617661]; UQCC6 (IntAct/BioGRID) [PMID 31617661]; UQCRB (IntAct/BioGRID) [PMID 31617661]; VARS2 (IntAct/BioGRID) [PMID 31617661]; VPS11 (BioGRID) [PMID 33961781]; VSIG4 (BioGRID) [PMID 33961781]; YME1L1 (IntAct/BioGRID) [PMID 31617661].